# ACTG1

Organism: Homo sapiens
Source: miEAA, NPInter mature

microRNAs (93):
hsa-miR-103a-2-5p hsa-miR-105-3p hsa-miR-106b-3p hsa-miR-107 hsa-miR-10a-3p hsa-miR-10b-3p hsa-miR-1180-3p hsa-miR-1202 hsa-miR-1226-3p hsa-miR-1227-3p hsa-miR-1273c hsa-miR-1283 hsa-miR-144-3p hsa-miR-145-3p hsa-miR-148a-3p hsa-miR-148b-3p hsa-miR-149-3p hsa-miR-152-3p hsa-miR-16-1-3p hsa-miR-1825 hsa-miR-186-3p hsa-miR-190a-5p hsa-miR-190b-5p hsa-miR-193b-3p hsa-miR-194-5p
hsa-miR-199a-3p hsa-miR-199b-3p hsa-miR-200a-3p hsa-miR-200b-3p hsa-miR-2115-3p hsa-miR-221-3p hsa-miR-26a-1-3p hsa-miR-26a-2-3p hsa-miR-300 hsa-miR-302e hsa-miR-3074-3p hsa-miR-3166 hsa-miR-3168 hsa-miR-3186-3p hsa-miR-3194-5p hsa-miR-323b-3p hsa-miR-326 hsa-miR-330-3p hsa-miR-331-3p hsa-miR-342-3p hsa-miR-34a-3p hsa-miR-361-3p hsa-miR-381-3p hsa-miR-4273 hsa-miR-4316
hsa-miR-4317 hsa-miR-449b-3p hsa-miR-493-3p hsa-miR-512-3p hsa-miR-513a-3p hsa-miR-518d-3p hsa-miR-518e-3p hsa-miR-518f-3p hsa-miR-5195-3p hsa-miR-519a-3p hsa-miR-519b-3p hsa-miR-519c-3p hsa-miR-520c-3p hsa-miR-520f-3p hsa-miR-522-3p hsa-miR-523-3p hsa-miR-526a-5p hsa-miR-545-3p hsa-miR-548d-3p hsa-miR-548l hsa-miR-548s hsa-miR-548x-3p hsa-miR-576-3p hsa-miR-580-3p hsa-miR-582-3p
hsa-miR-588 hsa-miR-600 hsa-miR-605-5p hsa-miR-621 hsa-miR-624-3p hsa-miR-641 hsa-miR-652-3p hsa-miR-655-3p hsa-miR-7-1-3p hsa-miR-7-2-3p hsa-miR-744-3p hsa-miR-769-3p hsa-miR-802 hsa-miR-877-3p hsa-miR-888-3p hsa-miR-93-3p hsa-miR-943 hsa-miR-98-5p
